Histoplasma mississippiense: curated Gene Ontology annotations
Source: UniProt-GOA
Evidence codes: ISS sequence or structural similarity

cytoplasm (cellular component, GO:0005737)
- SFH5 (Phosphatidylinositol transfer protein SFH5): located in, ISS
- DUS3 (tRNA-dihydrouridine(47) synthase [NAD(P)(+)]): located in, ISS
- CDC123 (Translation initiation factor eIF2 assembly protein): located in, ISS
- HCAG_07440 (Leucine aminopeptidase 2): located in, ISS

cytosol (cellular component, GO:0005829)
- NCS2 (Cytoplasmic tRNA 2-thiolation protein 2): located in, ISS

endoplasmic reticulum membrane (cellular component, GO:0005789)
- SFH5: located in, ISS
- SEC11 (Signal peptidase complex catalytic subunit SEC11): located in, ISS
- ATG2 (Autophagy-related protein 2): located in, ISS

extracellular region (cellular component, GO:0005576)
- ECM14 (Inactive metallocarboxypeptidase ECM14): located in, ISS

mitochondrial outer membrane (cellular component, GO:0005741)
- CBR1 (NADH-cytochrome b5 reductase 1): located in, ISS

molybdopterin synthase complex (cellular component, GO:1990140)
- cnxH (Molybdopterin synthase catalytic subunit): part of, ISS

nucleus (cellular component, GO:0005634)
- DUS3: located in, ISS
- HCAG_07440: located in, ISS

phagophore assembly site membrane (cellular component, GO:0034045)
- ATG2: located in, ISS

vacuolar membrane (cellular component, GO:0005774)
- HCAG_00168 (Vacuolar membrane protease): located in, ISS

vacuole (cellular component, GO:0005773)
- ECM14: located in, ISS

Mo-molybdopterin cofactor biosynthetic process (biological process, GO:0006777)
- cnxH: involved in, ISS

eukaryotic translation initiation factor 2 complex assembly (biological process, GO:1905143)
- CDC123: involved in, ISS

peptide catabolic process (biological process, GO:0043171)
- HCAG_07440: involved in, ISS

protein histidyl modification to diphthamide (biological process, GO:0017183)
- CBR1: involved in, ISS

tRNA thio-modification (biological process, GO:0034227)
- NCS2: involved in, ISS

tRNA wobble base 5-methoxycarbonylmethyl-2-thiouridinylation (biological process, GO:0002926)
- CBR1: involved in, ISS

tRNA wobble uridine modification (biological process, GO:0002098)
- NCS2: involved in, ISS

ATP binding (molecular function, GO:0005524)
- CDC123: enables, ISS

ATP hydrolysis activity (molecular function, GO:0016887)
- RRP3 (ATP-dependent rRNA helicase RRP3): enables, ISS
- SPB4 (ATP-dependent rRNA helicase SPB4): enables, ISS

NADH dehydrogenase activity (molecular function, GO:0003954)
- CBR1: enables, ISS

aminopeptidase activity (molecular function, GO:0004177)
- HCAG_07440: enables, ISS

cytochrome-b5 reductase activity, acting on NAD(P)H (molecular function, GO:0004128)
- CBR1: enables, ISS

cytochrome-b5 reductase activity, acting on NADH (molecular function, GO:0090524)
- CBR1: enables, ISS

epoxide hydrolase activity (molecular function, GO:0004301)
- HCAG_07440: enables, ISS

mRNA dihydrouridine synthase activity (molecular function, GO:0106414)
- DUS3: enables, ISS

magnesium ion binding (molecular function, GO:0000287)
- CDC123: enables, ISS

metallocarboxypeptidase activity (molecular function, GO:0004181)
- ECM14: NOT enables, ISS

molybdopterin synthase activity (molecular function, GO:0030366)
- cnxH: contributes to, ISS

protein folding chaperone (molecular function, GO:0044183)
- CDC123: enables, ISS

signal peptidase activity (molecular function, GO:0009003)
- SEC11: enables, ISS

zinc ion binding (molecular function, GO:0008270)
- HCAG_07440: enables, ISS
